Organism: Xenopus tropicalis
Source: Gene Ontology annotations
Aspect: molecular function
Evidence codes: IBA biological aspect of ancestor; IEA electronic annotation; ISS sequence or structural similarity

Genes annotated directly (4):
- thrb: enables, IEA
- ttr (transthyretin): enables, ISS; IEA
- thra: enables, IEA
- crym (crystallin mu): enables, IBA

GO term: thyroid hormone binding
Binding to thyroxine (T4) or triiodothyronine (T3), tyrosine-based hormones produced by the thyroid gland.
Identifier: GO:0070324
Parent terms: is a hormone binding
